Organism: Homo sapiens
Source: Harmonizome dataset PFOCR Pathway Figure Associations 2023
Set type: pathway

Genes (8):
C5, CA3, CXCR4, GSK3B, IRF1, TLR1, TLR2, TLR4

Gene list: PMC3214273__F1
Pathogenic microbes and community service through manipulation of innate immunity (Pathway Figure Optical Character Recognition, )
Study: PMC3214273
Link: https://pfocr.wikipathways.org/figures/PMC3214273__F1.html
